# DIRAS1

Organism: Homo sapiens
Source: miEAA, miRTarBase mature

microRNAs (29):
hsa-miR-1193, hsa-miR-1288-5p, hsa-miR-1304-3p, hsa-miR-1343-5p, hsa-miR-27a-5p, hsa-miR-3150a-3p, hsa-miR-3175, hsa-miR-335-5p, hsa-miR-3663-3p, hsa-miR-370-5p, hsa-miR-383-5p, hsa-miR-4257, hsa-miR-4258, hsa-miR-4286, hsa-miR-4706, hsa-miR-4726-3p, hsa-miR-4795-5p, hsa-miR-491-5p, hsa-miR-552-3p, hsa-miR-6748-5p, hsa-miR-6763-5p, hsa-miR-6769a-5p, hsa-miR-6769b-5p, hsa-miR-6781-5p, hsa-miR-6847-5p,
hsa-miR-6871-3p, hsa-miR-6890-3p, hsa-miR-92a-2-5p, hsa-miR-939-5p
